Organism: Rattus norvegicus
Source: Reactome, Enrichment Map gene sets
Note: members projected from human orthologs

Genes (1):
- Ttpa (alpha tocopherol transfer protein)

Pathway: Vitamin E transport
Identifier: R-RNO-8877627.1
